Organism: Homo sapiens
Source: Rat Genome Database disease ontology annotations
Evidence codes: IAGP association of genotype and phenotype

Genes annotated directly (1):
- POLR3F (RNA polymerase III subunit F): IAGP from ClinVar; IAGP from OMIM; IAGP from ClinVar PMID:25741868

Disease: immunodeficiency 101
A primary immunodeficiency disease that is characterized by reactivation of varicella zoster virus (VZV) infection in adulthood after primary childhood infection with VZV and that has material basis in heterozygous mutation in the POLR3F gene on chromosome 20p11.
Identifier: DOID:0061071
Synonyms: IMD101; immunodeficiency 101 varicella zoster virus-specific
Parent terms: is a autosomal dominant disease; is a primary immunodeficiency disease
